# Serine/threonine phosphatases

Organism: Homo sapiens
Source: HGNC gene groups

Members (2):
- PGAM5 (PGAM family member 5, mitochondrial serine/threonine protein phosphatase)
- SSU72 (SSU72 homolog, RNA polymerase II CTD phosphatase)

Further genes annotated to more specific terms (39):
- CTDNEP1 (CTD nuclear envelope phosphatase 1)
- CTDP1 (CTD phosphatase 1)
- CTDSP1 (CTD small phosphatase 1)
- CTDSP2 (CTD small phosphatase 2)
- CTDSPL (CTD small phosphatase like)
- CTDSPL2 (CTD small phosphatase like 2)
- ILKAP (ILK associated serine/threonine phosphatase)
- PDP1 (pyruvate dehydrogenase phosphatase catalytic subunit 1)
- PDP2 (pyruvate dehydrogenase phosphatase catalytic subunit 2)
- PHLPP1 (PH domain and leucine rich repeat protein phosphatase 1)
- PHLPP2 (PH domain and leucine rich repeat protein phosphatase 2)
- PPEF1 (protein phosphatase with EF-hand domain 1)
- PPEF2 (protein phosphatase with EF-hand domain 2)
- PPM1A (protein phosphatase, Mg2+/Mn2+ dependent 1A)
- PPM1B (protein phosphatase, Mg2+/Mn2+ dependent 1B)
- PPM1D (protein phosphatase, Mg2+/Mn2+ dependent 1D)
- PPM1E (protein phosphatase, Mg2+/Mn2+ dependent 1E)
- PPM1F (protein phosphatase, Mg2+/Mn2+ dependent 1F)
- PPM1G (protein phosphatase, Mg2+/Mn2+ dependent 1G)
- PPM1H (protein phosphatase, Mg2+/Mn2+ dependent 1H)
- PPM1J (protein phosphatase, Mg2+/Mn2+ dependent 1J)
- PPM1K (protein phosphatase, Mg2+/Mn2+ dependent 1K)
- PPM1L (protein phosphatase, Mg2+/Mn2+ dependent 1L)
- PPM1M (protein phosphatase, Mg2+/Mn2+ dependent 1M)
- PPM1N (protein phosphatase, Mg2+/Mn2+ dependent 1N (putative))
- PPP1CA (protein phosphatase 1 catalytic subunit alpha)
- PPP1CB (protein phosphatase 1 catalytic subunit beta)
- PPP1CC (protein phosphatase 1 catalytic subunit gamma)
- PPP2CA (protein phosphatase 2 catalytic subunit alpha)
- PPP2CB (protein phosphatase 2 catalytic subunit beta)
- PPP3CA (protein phosphatase 3 catalytic subunit alpha)
- PPP3CB (protein phosphatase 3 catalytic subunit beta)
- PPP3CC (protein phosphatase 3 catalytic subunit gamma)
- PPP4C (protein phosphatase 4 catalytic subunit)
- PPP5C (protein phosphatase 5 catalytic subunit)
- PPP6C (protein phosphatase 6 catalytic subunit)
- PPTC7 (protein phosphatase targeting COQ7)
- TIMM50 (translocase of inner mitochondrial membrane 50)
- UBLCP1 (ubiquitin like domain containing CTD phosphatase 1)

Identifier: HGNC group 814
Parent terms: subgroup of Protein phosphatases
Child terms with annotated genes: Protein phosphatase catalytic subunits (PPP) (13); Protein phosphatases, Mg2+/Mn2+ dependent (PPM) (18); CTD family phosphatases (8)
